Organism: Homo sapiens
Source: ChEA3 tissue library, lymphatic
Content: genes co-expressed with the factor in samples of this tissue

Co-expressed genes (300):
FAM193A, RP11-717K11.2, GIT1, LHX4, LRCH1, NONOP2, RP11-438J1.1, TLK1, PPP1R13B, CHST10, HSF5, UPF3AP3, CTBP2P4, RP11-314N13.10, CLN6, PPM1D, PIWIL2, RBBP8P1, POU5F1P6, CYP2B7P, RHOT1, AANAT, BTRC, MIPEPP1, IGKV1D-16,
KRT8P34, RP1-223H12.5, RP11-544M22.3, AP000662.9, RP4-673D20.5, ARFGEF2, PSMD10P1, MTNR1B, RP11-883G10.1, TRAJ4, CH17-60O17.11, IGHVII-44-2D, TRAJ30, CCDC62, PXT1, SDHDP2, OR52U1P, TRAJ17, NSRP1P1, HMGN1P36, CDH10, RP11-142L1.3, RP11-30L15.4, TBX4, RP3-437C15.1,
RP11-109M19.4, MYL12BP2, CYCSP32, AL590762.11, RPL23AP35, NDUFA8P1, AL132640.1, DPF1, LTV1P1, AC016894.1, AC062016.2, CTB-10G5.1, VRTN, RPL26P35, RP11-417N10.5, AC010522.1, ZFP69B, ACRBP, RPS17P5, KLF3P1, UBE2CP2, MTND4P23, TUBB4BP2, RP5-1073F15.1, IFNA5,
CTD-2623N2.3, RP11-1109M24.14, RP11-807E13.2, RP11-491H9.4, BNIP3P27, MKI67P1, AC008522.1, RP11-378G13.2, ATXN2, RP11-46H11.2, RAB7B, IGSF9B, RPL7AP10, EBAG9P1, AC006195.2, RP11-792A8.3, CLEC9A, EIF2S2P5, KDM7A, CYCSP55, FAM197Y6, SNRPGP4, AC013267.1, CD207, PRMT8,
RP11-573M3.3, RP3-342P20.2, FAM228A, DNAI3, BCL2L12, ALOX12P1, BRD7, ZNF519P4, RP11-212D19.5, RPS4XP14, BCLAF1P2, PTH2R, RP11-77K12.7, OCLM, NUBP1, RUBCN, MTND3P1, FAM221B, ART1, STX8P1, AP001258.5, SLC60A1, RP11-428L21.2, SH3KBP1, NECAP1,
CEP192, OR8S1, RP11-829H16.5, HMX3, NUCLEOLINP1, SMTNL1, RP11-478C6.4, RPL12P18, FTLP10, RP11-708L7.9, SCAF4, RP11-383F6.1, RP11-420K14.3, GID4, CTC-512J12.7, AC011742.3, ZNF284, CTBP2P6, RP11-300D11.3, RP11-684B2.3, AL355480.2, RP11-15P13.1, CHRNB3, RP11-428G5.7, RPL35P2,
AC079248.1, CADM4, PCNPP1, RP11-267N12.2, RP4-631H13.6, MAMLD1, GS1-124K5.10, AL645728.1, CRYGS, NDUFB5P1, MYL7, ASB14, RP11-588L15.1, SUN3, NSD3, CD84, TRAJ8, AK3P3, MTND4P9, RPL34P6, AC107081.1, GDPD4, AC073657.1, GPBP1L1, CTD-3116E22.6,
AL353662.1, CLDN20, AMBN, PAIP1P1, ARHGAP19-SLIT1, FOXI3, PIK3CB, RPS3P2, RP11-386I23.1, CTC-308K20.4, MED14, OR7A17, RBMY2FP, AKR1B10P2, OR7E128P, PNLIPP1, DNAJC7, OR10AE1P, RP11-712B9.6, DUSP28, P2RX3, SLC18A1, PANO1, CLIP1, RP11-322D14.1,
ENPP7P8, EIF4A2P2, GJB2, RP11-114G11.3, ZNF681, TNFAIP6, IGKV1D-27, RP11-383J24.2, RP13-130D24.1, GAPDHP62, IGKV3D-20, UGT8, AC008746.5, RPS20P15, RP11-33O4.2, TRAJ3, CTB-20D2.1, RP11-545M17.2, NKAIN1, ZNF175, RP11-182I10.1, RP11-692M12.5, ZIK1P1, SPEN, GH1,
TRAJ10, RP11-29H23.5, RGS17P1, HNRNPA3P15, RP11-718B12.5, CNTN6, RNF111, ZBTB21, RP11-96O20.4, MGAT4EP, ZCCHC7, KCTD18, GPR25, RP1-272E8.1, RP11-253I19.4, SRSF12, FOXF1, CTD-2349B8.1, CT55, TMED11P, RP4-604A21.1, RPL7P41, RP1-27O5.3, AL596220.1, LRFN5,
RAB2B, TRAV8-6, RP11-368M16.3, HNRNPA1P3, COX7CP1, RP3-391O22.3, RP11-668G10.2, OR7E115P, AP1S3, FAM197Y8, CTA-246H3.11, EIF2B5, DCT, RP3-453I5.2, PABPC1P1, SAXO4, FAM197Y2, PNO1, SIMC1, AKR1D1, CTA-276O3.4, CTHRC1P1, FHAD1, FRMD7, AC004824.1,
AC004824.2, AC074141.3, USP7, RPS15AP10, GLIS3, CEP89, FARP2, HMGN1P3, C10orf55, CREBBP, SLC22A9, ZNF157, NDE1, TPM4P1, RPL32P3, BBIP1, CTD-2262B20.1, ATP6V0A2, ZNF865, AL022397.1, NDUFB8P2, RP5-837O21.2, ATP13A3, ZNF92, MAPK6P3

Transcription factor: CHAMP1 (chromosome alignment maintaining phosphoprotein 1)
